Organism: Rattus norvegicus
Source: Reactome, Enrichment Map gene sets
Note: members projected from human orthologs

Genes (90):
Acd, Ankrd28, Blm, Ccna1, Ccna2, Cdk2, Cenpa, Cenpc, Cenph, Cenpi, Cenpk, Cenpl, Cenpm, Cenpn, Cenpo, Cenpp, Cenpq, Cenpt, Cenpu, Cenpw, Chtf18, Chtf8, Ctc1, Dkc1, Dna2,
Dscc1, ENSRNOG00000062927, ENSRNOG00000066901, Fen1, Gar1, H2ab2, H2ac10, H2ac18, H2ac4, H2aj, H2ax, H2az2, H2bc1, H2bc12, H2bc27, H4c1, Hist1h2bc, Hist1h2bo, Hist1h2bq, Hjurp, Itgb3bp, Knl1, Lig1, Mis18a, Mis18bp1,
Nhp2, Nop10, Npm1, Oip5, Pcna, Pif1, Pola1, Pola2, Pold1, Pold2, Pold3, Pold4, Pot1, Ppp6c, Ppp6r3, Prim1, Prim2, Rbbp7, Rfc1, Rfc2, Rfc3, Rfc4, Rfc5, Rpa1, Rpa2,
Rpa3, Rsf1, Rtel1, Ruvbl1, Shq1, Smarca5, Stn1, Ten1, Terf1, Terf2, Terf2ip, Tert, Tinf2, Wrap53, Wrn

Pathway: Chromosome Maintenance
Identifier: R-RNO-73886.1
